Organism: Schizosaccharomyces pombe
Source: PomBase single-locus phenotype annotations

Genes whose perturbation gives this phenotype (1):
- byr4 (two-component GAP Byr4): byr4+ (wild_type, Knockdown, microscopy) PMID:10799520

Further genes annotated to more specific terms (8):
- pol1 (DNA-directed DNA polymerase alpha catalytic subunit POL1)
- cut2 (securin cut2)
- top3 (DNA topoisomerase III)
- cka1 (serine/threonine protein kinase Cka1)
- cdc31 (centrin)
- cdc2 (cyclin-dependent protein kinase Cdk1/Cdc2)
- cut12 (protein Cut12)
- cdc16 (two-component GAP Cdc16)

Phenotype: septated mononucleate vegetative cell with mislocalized nucleus and anucleate compartment
A cell phenotype in which a vegetatively growing cell has one or more septa, and one nucleus that is not in the normal location. The cell also has one or more compartments with no nucleus.
Identifier: FYPO:0007646
Synonyms: mononucleate septated vegetative cell with mislocalized nucleus; septated mononucleate cell; septated mononucleate cell with abnormal nucleus location; septated mononucleate cell with abnormal nucleus position; septated mononucleate cell with asymmetrically localized nucleus; septated mononucleate cell with displaced nucleus
Parent terms: is a septated vegetative cell; is a mononucleate vegetative cell with mislocalized nucleus
Child terms with annotated genes: inviable septated mononucleate vegetative cell (8)
